Gene list: foxo3
Species: Homo sapiens
Database: Harmonizome dataset GeneRIF Biological Term Annotations
Description: forkhead box O3. This gene belongs to the forkhead family of transcription factors which are characterized by a distinct forkhead domain. This gene likely functions as a trigger for apoptosis through expression of genes necessary for cell death. Translocation of this gene with the MLL gene is associated with secondary acute leukemia. Alternatively spliced transcript variants encoding the same protein have been observed. [provided by RefSeq, Jul 2008] (NCBI Entrez Gene Database, 2309)
Set type: biological term
Association: gene-biological term associations from literature-supported statements describing functions of genes
Measurement: association by literature curation

Genes (37):
AKT1, ATM, BCL2L11, BTRC, CD34, CDT1, CFH, CXCL12, E2F1, EPO, FOXO1, FOXO3, FOXO4, IFNB1, IKBKE, MIR10B, MIR182, MITF, MTOR, MYC, NR3C1, PRDM1, PRKAB1, SETD7, SIRT1,
SIRT3, SMAD3, SNCA, SP1, STK11, STK4, TGFB1, TP53, TRIM63, TSC22D3, XPO1, YWHAZ
